# ZNF470 (zinc finger protein 470)

Organism: Homo sapiens
Source: ChEA3 tissue library, liver
Content: genes co-expressed with the factor in samples of this tissue

Co-expressed genes (300):
PIK3C3, ZNF790, ZNF667, HYCC2, PUS7L, UHRF2, ZC3H6, EFCAB3, NALCN, ZNF141, HIF1A, PTEN, BLID, TMF1, PLA2R1, MAGI2, INO80D, CREB1, C2orf92, CTD-2554C21.2, CCSAP, ARHGAP29, HTR5A, CEP170, PGGT1B,
SNRK, RP11-9J18.1, NEGR1, POLK, RP5-1063M23.3, CUL5, LINC01347, LRP2BP, GBE1, KIF27, WDR89, POLR1HASP, KIAA1549L, RP11-1023L17.1, ZNF654, UHRF2P1, WDFY3, DPY19L4, ZNF717, ZNF529, METTL6, GNB4, HLA-L, MOSMO, TTC21B,
ALG10B, FNDC3CP, PHC3, SCG3, ZSCAN30, GABPA, RP11-33B1.1, CDYL2, BCLAF3, FBXL13, CTDSPL2, SUGT1, RP11-551L14.4, ZNF493, INSL6, ZNF519, MGARP, DPYSL4, HTR1B, ZNF583, RP11-331H2.4, SBF2, HHIP, MDM2, DIAPH2,
SASH1, CAPS2, SCAND2P, IGKV1OR-3, ZRANB1, ZNF780B, BMS1P1, L3MBTL3, OR2BH1P, ZNF280D, ZNF417, NAALADL2, SHROOM4, CRYBG3, ZNF225, DNAL1, ROCK1, ZFP28, LIMD1, KCNAB1, ZNF19, CFAP92, DNAJC27, UBA6, CTD-3105H18.18,
RP11-252A24.2, ATOSA, LRRC7, DYNAP, CFAP20DC, EEA1, PEX1, STARD13, ESM1, DNAI4, RP11-203P23.2, NXPE2P1, PLAT, GADL1, RP11-226E21.4, RAD9B, ZNF585A, DENND6A, SETMAR, ZNF891, METTL15, SYNJ2BP, ZFP90, RIC1, ZNF605,
FOXN3, ZNF345, ZNF571, ANKRD20A19P, CTD-2245F17.3, GANC, ZNF383, NLGN1, AC156455.2, ZNF264, SCN8A, HAPSTR1, CCDC200, TAOK1, BMPR2, CCDC190, ZNF736, EVI5, WTIP, GNPNAT1, SH3BP5, PDPR, EPS15P1, FAM74A4, ZNF829,
IGFL4, ZNF471, ZNF621, STX17, PREX2, CA5B, RP11-381O7.3, ITPR2, RNF217, APBB2, SULT1C5P, ZNF555, DNM1P51, AKR1C5P, LRRC74B, CDC40, ZNF569, DOCK4, ALG10, AC098826.5, PRICKLE2, NPHP3-ACAD11, PLEKHM3, TTBK2, KIAA2012,
ZNF140, RP11-322E11.6, RP11-646I6.3, RP11-458D21.5, ADAM32, EAF1, PTPRB, SSPN, AKAP6, PRDM5, GTF2IP7, SLC8A1, IFT70A, RLF, RP11-611O2.3, PARGP1, ZNF718, AKT3, USP49, TAF1, XX-CR54.1, LASP1NB, OLA1P3, RP11-822E23.6, SPAAR,
ARMCX4, ZNF518A, BIRC6, RP11-484L7.2, MEI4, DNAJB14, RP11-295P22.2, BMS1P2, SMG1P6, FAR2, RP11-153M7.3, KANSL1L, OR2C3, MTHFD1P1, GUSBP1, SMAD1, EPB41L4A, CSNK1G1, NFATC3, CYLD, AGO3, CACNB2, DTWD1, ZNF154, TMEM260,
B4GALNT2, ZNF254, CC2D2B, RP11-815J4.6, DPYD, MT3, RAB11FIP2, AC009120.3, POFUT4, ZBTB1, KIAA0825, IRAK3, LMOD2, ADCY10P1, ALG1L2, REV3L, RP11-453N18.1, CCDC144A, IGSF5, MYCT1, LRTM3, ERCC6L2, HLA-DPB2, NAB1, DCP1A,
RAB21, MTERF1, COL13A1, CIBAR1, RGPD3, ZNF566, FAM153B, AC063976.7, AL023806.1, ZNF562, TEK, GET1P1, PTPRG, LTN1, TIE1, CASP8AP2, CCDC180, ZNF267, GLB1L3, ZEB1, XRN1, CSNK1A1, RIMS1, SPTLC1P1, RPL7P32,
CABP1, ZNF101P2, TMOD3, GOLGA8R, IGKV1OR-2, TRPC4, NT5C1B, DDHD1, RP11-460B17.1, RP11-113D6.10, ZNF805, USP37, CTD-2104P17.1, CCDC148, ADAM20P1, DISC1, KRIT1, RP11-47I22.4, BACH2, RP5-1021I20.4, TLR4, C12orf60, RP11-355I22.8, NBPF26, PDXDC2P
